Gene set: PDGFRA
Organism: Homo sapiens
Source: Harmonizome dataset PhosphoSitePlus Substrates of Kinases
Set type: kinase
Association: substrate-kinase associations from low-throughput or high-throughput phosphoproteomics data
Measurement: association by data aggregation
platelet-derived growth factor receptor, alpha polypeptide. This gene encodes a cell surface tyrosine kinase receptor for members of the platelet-derived growth factor family. These growth factors are mitogens for cells of mesenchymal origin. The identity of the growth factor bound to a receptor monomer determines whether the functional receptor is a homodimer or a heterodimer, composed of both platelet-derived growth factor receptor alpha and beta polypeptides. Studies suggest that this gene plays a role in organ development, wound healing, and tumor progression. Mutations in this gene have been associated with idiopathic hypereosinophilic syndrome, somatic and familial gastrointestinal stromal tumors, and a variety of other cancers. [provided by RefSeq, Mar 2012] (NCBI Entrez Gene Database, 5156)
Link: http://www.ncbi.nlm.nih.gov/gene/5156

Genes (2):
PDGFRA, SRC
